Organism: Homo sapiens
Source: Probes & Drugs

Targets (8):
- RORC (RAR related orphan receptor C): biochemical pActivity 4.7
- MAPT (microtubule associated protein tau): biochemical pActivity 4.8
- FFP: biochemical pActivity 4.5
- FTL (ferritin light chain): biochemical pActivity 4.75
- ALDH1A1 (aldehyde dehydrogenase 1 family member A1): biochemical pActivity 7.05
- HPGD (15-hydroxyprostaglandin dehydrogenase): biochemical pActivity 5.05
- PTPN11 (protein tyrosine phosphatase non-receptor type 11): biochemical pActivity 4.65
- USP2 (ubiquitin specific peptidase 2): biochemical pActivity 5.3

Compound: PD230623
